microRNA set: EXOSC10
Species: Homo sapiens
Database: miEAA, miRTarBase mature

microRNAs (17):
hsa-miR-1281, hsa-miR-1304-3p, hsa-miR-1307-3p, hsa-miR-193b-3p, hsa-miR-222-3p, hsa-miR-30a-5p, hsa-miR-4284, hsa-miR-4485-5p, hsa-miR-4638-5p, hsa-miR-4772-3p, hsa-miR-484, hsa-miR-5193, hsa-miR-6070, hsa-miR-6741-3p, hsa-miR-6791-3p, hsa-miR-6829-3p, hsa-miR-6890-3p
